Organism: Homo sapiens
Source: Harmonizome dataset GO Biological Process Annotations 2015
Set type: biological process

Genes (7):
- ADGRG1 (adhesion G protein-coupled receptor G1)
- COL3A1 (collagen type III alpha 1 chain)
- GNRH1 (gonadotropin releasing hormone 1)
- GPR173 (G protein-coupled receptor 173)
- OLFM1 (olfactomedin 1)
- SRGAP2 (SLIT-ROBO Rho GTPase activating protein 2)
- STAT3 (signal transducer and activator of transcription 3)

Gene set: negative regulation of neuron migration
Any process that stops, prevents or reduces the frequency, rate or extent of neuron migration. (Gene Ontology, GO_2001223)
Link: http://amigo.geneontology.org/amigo/term/GO:2001223
